Organism: Homo sapiens
Source: Harmonizome dataset ESCAPE Omics Signatures of Genes and Proteins for Stem Cells
Set type: PubMedID
Association: gene-PubMedID associations by PubMedID of publication reporting gene signature
Measurement: association by data aggregation

Genes (1432):
ABCB8, ABCG4, ABHD14A, ABHD14B, ABL1, ABLIM2, ABTB2, ACADM, ACER1, ACKR3, ACOT11, ACP6, ACTB, ACTG1, ACTR1B, ACTRT3, ADAM23, ADAMTS18, ADAT1, ADH5, ADIPOR2, ADM, AEBP2, AGBL5, AGK,
AGO1, AGRP, AHCY, AIFM1, AIRE, AIRIM, AJUBA, AKAP10, AKAP12, AKT1S1, ALDH3A2, ALDOA, ALG3, ALG8, ALX3, ALX4, AMER2, ANAPC13, ANAPC5, ANKFY1, ANKRD13A, ANKRD33B, ANKRD6, ANLN, ANP32A,
ANP32B, ANXA9, AP1M1, AP2B1, APBB2, APOBR, APOC1, APOE, AQP11, AQP5, ARHGAP1, ARHGAP22, ARHGAP27, ARHGAP35, ARHGDIA, ARHGDIG, ARHGEF4, ARID1A, ARID3A, ARL4A, ARL5B, ARL8A, ARPC5L, ARTN, ASB16,
ASB8, ASCL2, ASIC2, ASNS, ATAD3A, ATAD5, ATF4, ATG13, ATG2A, ATOX1, ATP10D, ATP2A3, ATP5F1E, ATP5MF, ATP6V0D1, ATRIP, AURKB, AVP, B3GNT2, B3GNT7, B4GALT3, BACE2, BANP, BARHL2, BARX1,
BBS1, BBS9, BCAT1, BCAT2, BCKDHA, BCL11A, BCL2L11, BCL3, BCL6B, BCLAF1, BDNF, BEND7, BHLHE23, BHLHE41, BIRC5, BLCAP, BLOC1S5, BLVRB, BMF, BMP2, BMPER, BOLA1, BRAT1, BRWD1, BST2,
BUD31, C12orf57, C19orf67, C1QL4, C1QTNF7, C3orf62, C6orf141, C8orf33, C9orf40, CA11, CA2, CA5A, CACNB1, CALR, CAMK1D, CAPRIN1, CASKIN2, CASP6, CASZ1, CAVIN3, CBX2, CBX7, CBX8, CCDC106, CCDC83,
CCDC93, CCNA2, CCNB1, CCND1, CCND2, CCNE2, CCR10, CCT4, CCT6A, CD2BP2, CD55, CD82, CDC20, CDC42EP5, CDC73, CDCA7, CDH11, CDH8, CDK11B, CDK12, CDK16, CDK4, CDK5, CDKL3, CDKN2A,
CDKN2C, CDR2, CDT1, CEBPA, CENPL, CENPP, CENPQ, CEP63, CERS2, CFAP52, CFL1, CHCHD2, CHCHD4, CHEK1, CHMP2A, CHMP3, CHST8, CIRBP, CITED2, CLIC4, CLK1, CLN3, CLPP, CLPTM1, CLSTN1,
CMTM4, CNBP, CNN3, CNNM4, CNOT8, CNOT9, CNPPD1, COBL, COCH, COL14A1, COL18A1, COL2A1, COL4A5, COL4A6, COL6A1, COL8A2, COPG1, COPG2, COPS6, COQ3, COQ4, COQ7, COX20, COX7B, CPEB1,
CPT1B, CRABP1, CRB3, CRBN, CREBZF, CRELD1, CRIP1, CRIPTO, CRLF1, CRLF3, CRMP1, CRTAP, CSDE1, CSPG5, CSTF3, CSTL1, CTBP2, CTCF, CTH, CTNNAL1, CXCL12, CXCR4, CXXC4, CYB5A, CYP26A1,
CYSRT1, CZIB, DACT2, DARS2, DAZAP1, DBX1, DCAF12, DCAF8, DCPS, DCTD, DCTN4, DDX21, DDX39A, DDX59, DECR1, DEPDC7, DGCR6, DGKA, DHH, DHPS, DIDO1, DIO3, DIPK1B, DISP2, DKK1,
DKKL1, DLGAP3, DLK1, DLL1, DLL4, DLX1, DLX3, DLX4, DLX5, DMBX1, DMRT2, DMRT3, DMRTA2, DMTN, DNAJC22, DNMT3B, DNMT3L, DOCK8, DPPA4, DPPA5, DPY30, DPYSL4, DPYSL5, DRGX, DSN1,
DST, DTL, DUOX1, DUOX2, DUOXA1, DUSP28, DYNC1H1, DYNLT4, DYRK3, DZIP3, EAPP, EBF1, EBF2, EBF3, EBI3, ECE2, ECH1, ECT2, EEF2K, EEF2KMT, EFNA1, EFNA5, EFNB2, EFNB3, EGLN2,
EGR3, EIF2S2, EIF3J, EIF4A1, EIF4A2, EIF5A, EIF5B, ELAC1, ELAPOR1, ELAVL2, ELOB, ELOVL6, EMILIN3, EMP3, EMX1, EMX2, EN1, EN2, ENO1, ENOPH1, EOMES, EPB41L1, EPOP, EPRS1, ERI1,
ESRP2, ESX1, ETF1, ETFRF1, ETS2, ETV1, EVA1A, EVA1C, EVX1, EVX2, EXD1, EXOSC10, EXOSC5, EXT1, F12, FABP5, FAM78A, FANCG, FANCI, FBXL19, FBXO15, FBXO27, FBXW2, FBXW4, FCGR1A,
FDPS, FEM1A, FEM1C, FERRY3, FEV, FEZF2, FGF12, FGF8, FGFR3, FHOD3, FIGN, FIZ1, FJX1, FKBP2, FLRT2, FLT1, FN1, FOS, FOSL2, FOXA1, FOXA3, FOXB1, FOXC1, FOXC2, FOXD4,
FOXE1, FOXE3, FOXF1, FOXF2, FOXG1, FOXL2, FTH1, FTL, FTSJ3, FUBP1, FUBP3, FZD1, FZD2, FZD5, G3BP1, G6PC3, GABARAP, GABARAPL2, GAD2, GADD45G, GALK1, GAPDH, GAS2L1, GATA2, GATA4,
GATA6, GBX1, GBX2, GCC2, GDF3, GDNF, GFRA1, GFRA4, GGA2, GID8, GIT2, GJA1, GJB3, GLB1, GLI1, GNAL, GNAO1, GNB2, GNG12, GNL3L, GOT1L1, GPA33, GPBP1, GPC1, GPR19,
GPR4, GPRC5A, GPX1, GRHL2, GRIA3, GSC, GSE1, GSTT2, GSX1, GSX2, GTF2A1, GTF2F1, GTF2I, GTF3C6, GTPBP3, H1-1, H1-2, H1-3, H1-5, H2AC15, H2AC4, H2AC8, H2BC11, H2BC14, H2BC15,
H2BC8, H2BP2, H3C1, H3C10, H3C11, H3C2, H3C4, H3C6, H3C8, H4C1, H4C11, H4C12, H4C14, H4C4, H4C6, H4C8, H4C9, HAND1, HAND2, HARBI1, HAS2, HAS3, HAT1, HBP1, HELLS,
HELT, HELZ, HERC4, HES3, HEXIM1, HEY2, HIPK2, HIVEP1, HLA-DQB1, HLA-G, HLX, HMGA1, HMGN2, HMGN5, HMGXB4, HNF1B, HNRNPA1, HNRNPA2B1, HNRNPDL, HNRNPF, HNRNPL, HNRNPU, HOXA1, HOXA10, HOXA11,
HOXA13, HOXA2, HOXA4, HOXA5, HOXA9, HOXB3, HOXB4, HOXB5, HOXB6, HOXC10, HOXC12, HOXC13, HOXC8, HOXC9, HOXD10, HOXD11, HOXD12, HOXD13, HOXD3, HS3ST3B1, HSD17B11, HSP90AB1, HSPA4, HSPA8, HSPA9,
HSPBAP1, HUWE1, HYOU1, HYPK, ICA1, ICMT, ID2, IER2, IFIT2, IFITM1, IFITM2, IFITM5, IFRD2, IFT46, IGF2, IGF2BP1, IGFALS, IGFBP2, IGFBP5, IL4R, IL6ST, ILF3, IMPACT, INHBB, INO80,
INSIG1, INSM1, INSYN1, INTS10, IQCE, IQSEC3, IRX1, IRX2, IRX3, IRX5, ISL2, ISLR2, ITGA5, ITGA8, ITPK1, ITPKA, ITPKB, ITPR3, JADE2, JAM2, JARID2, JAZF1, JUN, JUNB, JUND,
KAT14, KAT2B, KATNAL1, KBTBD4, KCNC3, KCNC4, KCNJ14, KCNJ3, KCNK13, KCNQ1, KCNS3, KCTD15, KCTD7, KCTD8, KDM2B, KDM5B, KDM6B, KDSR, KIF21B, KIF26B, KIF5C, KIRREL2, KL, KLF15, KLF2,
KLF3, KLF4, KLF5, KLF6, KLF9, KLHDC10, KLHL2, KLHL28, KTI12, LACTB2, LAMB1, LAP3, LAPTM4A, LARGE1, LASP1, LATS2, LBX1, LBX2, LDHA, LDHB, LDLR, LEF1, LEMD1, LENG8, LEPROT,
LHX1, LHX2, LHX5, LHX6, LHX8, LHX9, LIMD2, LITAF, LMO4, LMX1A, LMX1B, LNPEP, LOC100652824, LRAT, LRATD1, LRCOL1, LRIF1, LRRC1, LRRC2, LRRC34, LRRC43, LSM12, LSR, LUC7L2, LZTS2,
MAFB, MAGIX, MAGT1, MAP1B, MAP1LC3B, MAP6, MAPT, MARK4, MARS2, MASP2, MAST1, MATCAP1, MATR3, MBD3, MBOAT7, MCEE, MCL1, MCM10, MCM2, MCPH1, ME2, MED1, MED22, MED4, MEF2D,
MEGF9, MEIS1, MEPCE, MESD, MEST, METAP1, METTL16, METTL3, METTL4, METTL5, MFSD12, MFSD2A, MGRN1, MICU2, MIDN, MIF, MINDY1, MIS18BP1, MKRN1, MKRN2, MKX, MLLT10, MLLT3, MLLT6, MMP15,
MMP16, MMUT, MNMIP1, MNT, MOB3A, MPDU1, MPHOSPH10, MPHOSPH9, MPLKIP, MREG, MRPL1, MRPL10, MRPS10, MRPS18B, MSH4, MSH6, MSN, MSX1, MSX2, MTCH2, MTF2, MTFP1, MTFR1L, MTG1, MTHFSD,
MTRFR, MTVR2, MUS81, MVB12A, MVD, MYB, MYBL1, MYBL2, MYC, MYCBP, MYCL, MYCN, MYL11, MYNN, MYO3B, MYO5C, NAB2, NABP1, NADK, NAGK, NANOS3, NANP, NASP, NAT10, NAT14,
NBR1, NCAPD2, NCOR1, NDEL1, NDUFB7, NDUFS4, NDUFS7, NEFL, NEFM, NEMF, NEUROD1, NEUROG1, NEUROG2, NFATC1, NFATC4, NFIA, NFIB, NFXL1, NID2, NIN, NINL, NKX1-2, NKX2-1, NKX2-2, NKX2-3,
NKX2-5, NKX2-8, NKX3-2, NKX6-1, NKX6-2, NME5, NMT2, NNAT, NOL8, NOP56, NOP58, NOSIP, NOTCH1, NOTCH4, NPAS2, NPM1, NPR3, NPRL2, NPTN, NPTX1, NPTXR, NPY, NR2E1, NR2F1, NR2F2,
NR4A2, NR5A1, NRBF2, NREP, NRP2, NSDHL, NSMCE2, NSUN6, NTF3, NTN1, NUAK2, NUCLEOLIN, NUDT16, NUF2, NUTF2, NXPH4, ODAD1, ODAD3, OFD1, OGT, OLFML2A, OLIG1, OLIG2, ONECUT1, ONECUT2,
ONECUT3, OPA3, ORAI3, ORC5, OSR1, OSR2, OTX1, OTX2, P2RX2, P2RX7, PA2G4, PAICS, PALB2, PANX2, PAX1, PAX2, PAX3, PAX6, PAX7, PAX9, PCBP1, PCDH10, PCDH17, PCDH7, PCDH8,
PCDHA12, PCDHGA10, PCDHGA12, PCDHGB3, PCIF1, PCMTD1, PCNA, PCSK2, PDE10A, PDE12, PDE1A, PDE4DIP, PDE5A, PDE8A, PDGFA, PDGFC, PDGFRA, PDLIM5, PDXDC1, PEPD, PES1, PEX12, PEX5, PFKFB2, PGLS,
PHC1, PHF12, PHOX2B, PHYH, PICALM, PICK1, PIGL, PIGM, PIGZ, PIM1, PIP4P1, PIP5K1B, PIPOX, PIRT, PITX1, PITX2, PKM, PKN3, PKP1, PLCB3, PLEC, PLEKHG3, PLEKHH3, PLK3, PLPP3,
PLXNB1, PMP22, PNPLA2, PNPLA6, PNRC2, PODXL, POFUT4, POLG, POLR1A, POLR1E, POU3F2, POU3F3, POU4F1, POU4F3, POU5F1, PPCS, PPIA, PPM1H, PPP1R10, PPP1R14A, PPP1R14B, PPP1R15B, PPP2R1A, PPP2R5B, PPP4C,
PPP4R3B, PRCC, PRDM16, PRDM6, PRDX1, PRDX6, PRKAB1, PRKCH, PRKCSH, PRKD3, PRKG1, PRKG2, PRKX, PRLHR, PRLR, PRODH, PROX1, PRPF4, PRPH, PRR14, PRRX1, PRUNE1, PSMC5, PSTK, PTBP1,
PTCD3, PTEN, PTF1A, PTGER4, PTGES3, PTGR3, PTH1R, PTMA, PTOV1, PTPRJ, PTRH2, PWWP2B, PYCARD, PYM1, QRICH1, RAB31, RAB8B, RABGGTB, RABIF, RACK1, RAD51AP1, RAD54B, RALB, RALGDS, RAP1B,
RAPGEF6, RASGRP2, RASL10A, RASL11B, RAX, RBBP4, RBBP5, RBM14, RBM39, RBMX, RCBTB1, RCC2, RCE1, RCN1, RDH10, REEP3, RELL1, RELL2, RELN, RERG, RFC1, RFX4, RGMA, RGS11, RGS2,
RGS20, RHOF, RIF1, RIGI, RIMOC1, RIOK2, RIPK3, RLBP1, RMI1, RNF125, RNF13, RNF167, RNF207, RNF208, RNF25, RNF4, ROBO2, RPGR, RPL10, RPL12, RPL13A, RPL15, RPL17, RPL18A, RPL19,
RPL21, RPL22, RPL27, RPL27A, RPL3, RPL36A, RPL37, RPL38, RPL4, RPL41, RPL5, RPL7, RPL7A, RPL7L1, RPL8, RPP38, RPS11, RPS15A, RPS18, RPS20, RPS23, RPS25, RPS5, RPS8, RPS9,
RPSA, RRM1, RSRC1, RTN1, RTN4RL2, RUNX1, RUSC2, S100A14, SASH3, SATB2, SCAMP4, SCN2B, SCUBE3, SEC14L2, SELENOH, SELENOK, SELENOV, SEMA3F, SERPINE2, SESN3, SET, SETD5, SETD6, SEZ6, SF1,
SF3B1, SF3B3, SFXN3, SFXN4, SGK1, SH2B1, SH2D4B, SH3GL2, SHC3, SHE, SHF, SHH, SHISA3, SHOX2, SIAH1, SIAH2, SIM1, SIM2, SIRAL1, SIX1, SIX2, SIX3, SIX6, SKIDA1, SKOR1,
SLC10A4, SLC15A3, SLC17A7, SLC18A3, SLC1A5, SLC22A4, SLC25A11, SLC25A23, SLC25A25, SLC25A39, SLC25A4, SLC28A3, SLC2A3, SLC32A1, SLC35G1, SLC36A4, SLC38A2, SLC39A10, SLC39A13, SLC3A2, SLC44A1, SLC4A1AP, SLC4A2, SLC51A, SLC5A1,
SLC5A5, SLC6A7, SLIT2, SLX4IP, SMCR8, SMG7, SMS, SMU1, SNAI1, SNRPN, SNUPN, SNURF, SORCS2, SOX1, SOX12, SOX15, SOX17, SOX18, SOX2, SOX3, SOX9, SP3, SP8, SP9, SPCS2,
SPIB, SPINT2, SPNS1, SPON1, SPP1, SPRY2, SPSB1, SQLE, SRD5A3, SREBF1, SRGAP2, SRRT, SRSF1, SRSF10, SSBP1, SSMEM1, SSR2, SSTR1, ST6GAL1, ST6GALNAC2, STAT6, STMN1, STMN2, STOML1, STRAP,
STX3, STYXL2, SUGCT, SULF2, SUMF2, SUOX, SUPT7L, SURF1, SYNJ2, SYTL2, SYVN1, TACSTD2, TADA2A, TAF1D, TAF6, TAGLN2, TAL1, TANK, TBC1D10B, TBC1D17, TBC1D7, TBKBP1, TBL1X, TBL1XR1, TBX1,
TBX15, TBX18, TBX2, TBX20, TBX3, TBX4, TCAF1, TCEA1, TCEA2, TCEAL8, TCEAL9, TCF21, TCF3, TCN2, TDH, TEAD2, TENM4, TENT4A, TFAP2A, TFAP2B, TFCP2L1, TGFB1, TGFB2, TGIF1, THBS1,
THEM6, THRA, THUMPD1, THUMPD3, TIGAR, TIMM21, TIMM9, TLCD1, TLE1, TLNRD1, TLX3, TMC6, TMC7, TMC8, TMCO1, TMED10, TMEM132E, TMEM200A, TMEM209, TMEM230, TMEM231, TMEM242, TMEM39A, TMEM50A, TMEM59L,
TMEM81, TNFRSF11A, TNRC18, TOB2, TOMM20, TOMM22, TOMM6, TOMM7, TOP3A, TOPORS, TOR2A, TP53, TP73, TPD52, TPM4, TRAF4, TRAF7, TRAPPC4, TRH, TRIM24, TRIM25, TRIM27, TRIM28, TRIM59, TRIM7,
TRMO, TRMT2A, TRUB2, TSEN34, TSEN54, TSG101, TSHZ1, TSLIG1, TSLIG3B, TSPAN9, TSSC4, TTLL4, TTYH2, TUBA1A, TUBA1B, TUBB, TUBB2B, TUBB3, TUBB4B, TULP2, TXN, TXNDC9, TXNIP, UBA52, UBAP1,
UBAP2, UBB, UBE2B, UBE2D3, UBN2, UBXN4, UCK2, UCP2, UFC1, UHRF1, ULK1, UNC13D, UNC5D, UPB1, USE1, USF2, USP1, USP16, USP2, USP22, USP44, UTF1, UTP14C, UVRAG, UXT,
VASP, VAT1, VAX1, VEGFC, VGF, VGLL2, VIM, VKORC1L1, VPS13A, VPS37B, VPS52, VSTM2B, WDR12, WDR72, WDR77, WDR83, WEE1, WNT1, WNT11, WNT3, WNT4, WNT6, WNT7B, WRAP73, WT1,
XKR9, XPNPEP1, YOD1, YWHAG, YWHAH, YWHAQ, YWHAZ, ZBED5, ZBTB22, ZBTB37, ZBTB41, ZBTB45, ZBTB5, ZBTB7B, ZBTB8A, ZC3HAV1L, ZCCHC7, ZCRB1, ZCWPW1, ZDHHC5, ZEB2, ZFAND2A, ZFAND6, ZFP36, ZFP36L1,
ZFP42, ZFP62, ZFP69, ZIC1, ZIC3, ZIC4, ZMIZ1, ZMYND11, ZNF143, ZNF184, ZNF219, ZNF263, ZNF296, ZNF408, ZNF426, ZNF428, ZNF48, ZNF503, ZNF524, ZNF536, ZNF585A, ZNF608, ZNF628, ZNF644, ZNF655,
ZNF692, ZNF704, ZNRD2, ZNRF2, ZSCAN21, ZSWIM1, ZWILCH

Gene set: ChIP_KLF4_19030024
Study: PMID:19030024
